microRNA set: TAS2R7
Species: Homo sapiens
Database: miEAA, miRTarBase mature

microRNAs (1):
hsa-miR-142-3p
